Organism: Arabidopsis thaliana
Source: Gene Ontology annotations
Aspect: biological process
Further genes annotated only to more specific terms: 370
Evidence codes: IEA electronic annotation; IMP mutant phenotype

Genes annotated directly (5):
- AT2G21230 (Basic-leucine zipper (bZIP) transcription factor family protein): acts upstream of or within, IMP PMID:27402171 | involved in, IMP PMID:27402171
- ERL1 (ERECTA-like 1): involved in, IEA
- ER: involved in, IEA
- AT4G38900 (Basic-leucine zipper (bZIP) transcription factor family protein): acts upstream of or within, IMP PMID:27402171
- ERL2 (ERECTA-like 2): involved in, IEA

GO term: reproductive shoot system development
The process whose specific outcome is the progression of a reproductive shoot system over time, from its formation to the mature structure.
Identifier: GO:0090567
Parent terms: is a post-embryonic development; is a shoot system development; is a reproductive structure development
Child terms with annotated genes: flower development (358); inflorescence development (26)
